# vesicle membrane tethering activity

Organism: Mus musculus
Source: Gene Ontology annotations
Aspect: molecular function
Evidence codes: IEA electronic annotation; ISO sequence orthology

A membrane-membrane adaptor activity that provides the first point of contact and physically bridges the vesicle membrane and its target membrane prior to vesicle docking and fusion.

Genes annotated directly (3):
- Cplx2 (complexin 2): enables, ISO; IEA
- Syt1 (synaptotagmin I): enables, ISO; IEA
- Stxbp1 (syntaxin binding protein 1): enables, ISO

Identifier: GO:7770062
Synonyms: vesicle membrane tether activity; vesicle tethering activity
Parent terms: is a membrane-membrane adaptor activity
